# Immunodeficiency due to CD25 deficiency ORPHA:169100

Organism: Homo sapiens
Source: Enrichr library Orphanet Augmented 2021
Set type: genes associated with a disease
Resource: http://www.orphadata.org/

Genes (101):
- ACAP1 (ArfGAP with coiled-coil, ankyrin repeat and PH domains 1)
- ARHGAP15 (Rho GTPase activating protein 15)
- ARHGAP30 (Rho GTPase activating protein 30)
- ARHGAP9 (Rho GTPase activating protein 9)
- BIN2 (bridging integrator 2)
- CCL4 (C-C motif chemokine ligand 4)
- CCL5 (C-C motif chemokine ligand 5)
- CCR4 (C-C motif chemokine receptor 4)
- CCR5 (C-C motif chemokine receptor 5)
- CCR7 (C-C motif chemokine receptor 7)
- CD2 (CD2 molecule)
- CD28 (CD28 molecule)
- CD37 (CD37 molecule)
- CD3E (CD3 epsilon subunit of T-cell receptor complex)
- CD40LG (CD40 ligand)
- CD48 (CD48 molecule)
- CD5 (CD5 molecule)
- CD52 (CD52 molecule)
- CD53 (CD53 molecule)
- CD6 (CD6 molecule)
- CD69 (CD69 molecule)
- CD84 (CD84 molecule)
- CD96 (CD96 molecule)
- CLEC2D (C-type lectin domain family 2 member D)
- CLECL1 (C-type lectin like 1)
- CTLA4 (cytotoxic T-lymphocyte associated protein 4)
- CXCR3 (C-X-C motif chemokine receptor 3)
- CYTH4 (cytohesin 4)
- CYTIP (cytohesin 1 interacting protein)
- DOK2 (docking protein 2)
- EVI2B (ecotropic viral integration site 2B)
- GBP5 (guanylate binding protein 5)
- GIMAP5 (GTPase, IMAP family member 5)
- GMFG (glia maturation factor gamma)
- GPR132 (G protein-coupled receptor 132)
- GPR171 (G protein-coupled receptor 171)
- GPR174 (G protein-coupled receptor 174)
- GPR183 (G protein-coupled receptor 183)
- GPR65 (G protein-coupled receptor 65)
- GVINP1 (GTPase, very large interferon inducible pseudogene 1)
- GZMB (granzyme B)
- HAVCR2 (hepatitis A virus cellular receptor 2)
- ICOS (inducible T cell costimulator)
- IFNG (interferon gamma)
- IKZF1 (IKAROS family zinc finger 1)
- IKZF3 (IKAROS family zinc finger 3)
- IL10RA (interleukin 10 receptor subunit alpha)
- IL12RB1 (interleukin 12 receptor subunit beta 1)
- IL16 (interleukin 16)
- IL21R (interleukin 21 receptor)
- IL2RA (interleukin 2 receptor subunit alpha)
- IL2RB (interleukin 2 receptor subunit beta)
- IL2RG (interleukin 2 receptor subunit gamma)
- IRF4 (interferon regulatory factor 4)
- ITGAL (integrin subunit alpha L)
- ITK (IL2 inducible T cell kinase)
- JAK3 (Janus kinase 3)
- JAML (junction adhesion molecule like)
- KLHL6 (kelch like family member 6)
- LAX1 (lymphocyte transmembrane adaptor 1)
- LCP2 (lymphocyte cytosolic protein 2)
- LTA (lymphotoxin alpha)
- LTB (lymphotoxin beta)
- LY9 (lymphocyte antigen 9)
- MEI1 (meiotic double-stranded break formation protein 1)
- MYO1G (myosin IG)
- NCF4 (neutrophil cytosolic factor 4)
- NCKAP1L (NCK associated protein 1 like)
- OSM (oncostatin M)
- P2RY10 (P2Y receptor family member 10)
- PARVG (parvin gamma)
- PIK3R5 (phosphoinositide-3-kinase regulatory subunit 5)
- PLEK (pleckstrin)
- PRF1 (perforin 1)
- PSTPIP1 (proline-serine-threonine phosphatase interacting protein 1)
- PTPN22 (protein tyrosine phosphatase non-receptor type 22)
- PTPN7 (protein tyrosine phosphatase non-receptor type 7)
- PTPRC (protein tyrosine phosphatase receptor type C)
- PYHIN1 (pyrin and HIN domain family member 1)
- RASAL3 (RAS protein activator like 3)
- RHOH (ras homolog family member H)
- SAMSN1 (SAM domain, SH3 domain and nuclear localization signals 1)
- SASH3 (SAM and SH3 domain containing 3)
- SLA (Src like adaptor)
- SLAMF1 (signaling lymphocytic activation molecule family member 1)
- SLAMF6 (SLAM family member 6)
- SNX20 (sorting nexin 20)
- SP140 (SP140 nuclear body protein)
- TAGAP (T cell activation RhoGTPase activating protein)
- TASL (TLR adaptor interacting with endolysosomal SLC15A4)
- TBX21 (T-box transcription factor 21)
- TIGIT (T cell immunoreceptor with Ig and ITIM domains)
- TIPE2 (TNF alpha induced protein 8 like 2)
- TNFRSF1B (TNF receptor superfamily member 1B)
- TNFRSF4 (TNF receptor superfamily member 4)
- TNFSF8 (TNF superfamily member 8)
- TRAC (T cell receptor alpha constant)
- TRAF3IP3 (TRAF3 interacting protein 3)
- TRAT1 (T cell receptor associated transmembrane adaptor 1)
- TRBC1 (T cell receptor beta constant 1)
- ZC3H12D (zinc finger CCCH-type containing 12D)
